Ribavirin-Down Sars-Cov-2-S3-2
Homo sapiens, Enrichr library Enrichr Users Contributed Lists 2020

Set type: gene lists contributed by users
Resource: https://maayanlab.cloud/Enrichr

Up-regulated or higher (46):
- IFIT1B (interferon induced protein with tetratricopeptide repeats 1B)
- XAF1 (XIAP associated factor 1)
- TRIM14 (tripartite motif containing 14)
- LAMP3 (lysosome associated membrane protein 3)
- ANGPTL4 (angiopoietin like 4)
- IFITM3 (interferon induced transmembrane protein 3)
- EPSTI1 (epithelial stromal interaction 1)
- SPRR2D (small proline rich protein 2D)
- IFI44L (interferon induced protein 44 like)
- BST2 (bone marrow stromal cell antigen 2)
- IFI35 (interferon induced protein 35)
- PML (PML nuclear body scaffold)
- HERC6 (HECT and RLD domain containing E3 ubiquitin protein ligase family member 6)
- BIRC3 (baculoviral IAP repeat containing 3)
- SAMD9L (sterile alpha motif domain containing 9 like)
- MX2 (MX dynamin like GTPase 2)
- FSTL3 (follistatin like 3)
- LAP3 (leucine aminopeptidase 3)
- CXCL2 (C-X-C motif chemokine ligand 2)
- TTC9 (tetratricopeptide repeat domain 9)
- IFIT3 (interferon induced protein with tetratricopeptide repeats 3)
- DUSP1 (dual specificity phosphatase 1)
- SPRR2A (small proline rich protein 2A)
- IRF9 (interferon regulatory factor 9)
- IFIT1 (interferon induced protein with tetratricopeptide repeats 1)
- SPRR2F (small proline rich protein 2F)
- UBE2L6 (ubiquitin conjugating enzyme E2 L6)
- GBP5 (guanylate binding protein 5)
- IFITM2 (interferon induced transmembrane protein 2)
- ISG15 (ISG15 ubiquitin like modifier)
- SPRR2G (small proline rich protein 2G)
- DRAM1 (DNA damage regulated autophagy modulator 1)
- DTX3L (deltex E3 ubiquitin ligase 3L)
- CCL20 (C-C motif chemokine ligand 20)
- CSTA (cystatin A)
- IFIH1 (interferon induced with helicase C domain 1)
- MX1 (MX dynamin like GTPase 1)
- CXCL3 (C-X-C motif chemokine ligand 3)
- PLSCR1 (phospholipid scramblase 1)
- SPRR2E (small proline rich protein 2E)
- SPRR2B (small proline rich protein 2B)
- IFI44 (interferon induced protein 44)
- TICAM1 (TIR domain containing adaptor molecule 1)
- CXCL1 (C-X-C motif chemokine ligand 1)
- TRIM21 (tripartite motif containing 21)
- SLFN5 (schlafen family member 5)
